PMC5056720-pone.0164535.s001.xlsx-AR-Kernel genes-Gene Symbol AR
Homo sapiens, Enrichr library Rummagene transcription factors

Study: PMC5056720
Set type: gene sets mined from supplementary tables of open-access papers
Resource: https://rummagene.com/

Genes (34):
- AVP (arginine vasopressin)
- CA3 (carbonic anhydrase 3)
- CAV1 (caveolin 1)
- CDC6 (cell division cycle 6)
- CDH2 (cadherin 2)
- CFLAR (CASP8 and FADD like apoptosis regulator)
- CGA (glycoprotein hormones, alpha polypeptide)
- CGB1 (chorionic gonadotropin subunit beta 1)
- CGB2 (chorionic gonadotropin subunit beta 2)
- CGB3 (chorionic gonadotropin subunit beta 3)
- CGB5 (chorionic gonadotropin subunit beta 5)
- CGB7 (chorionic gonadotropin subunit beta 7)
- CGB8 (chorionic gonadotropin subunit beta 8)
- CRISP1 (cysteine rich secretory protein 1)
- CRISP3 (cysteine rich secretory protein 3)
- DBI (diazepam binding inhibitor, acyl-CoA binding protein)
- F9 (coagulation factor IX)
- FKBP5 (FKBP prolyl isomerase 5)
- IGF1 (insulin like growth factor 1)
- IGFBP5 (insulin like growth factor binding protein 5)
- KLK1 (kallikrein 1)
- LHB (luteinizing hormone subunit beta)
- PFKFB1 (6-phosphofructo-2-kinase/fructose-2,6-biphosphatase 1)
- PGC (progastricsin)
- PMEPA1 (prostate transmembrane protein, androgen induced 1)
- RARA (retinoic acid receptor alpha)
- RUNX2 (RUNX family transcription factor 2)
- SCAP (SREBF chaperone)
- SCGB2A1 (secretoglobin family 2A member 1)
- SCGB2A2 (secretoglobin family 2A member 2)
- SCNN1A (sodium channel epithelial 1 subunit alpha)
- SLC22A2 (solute carrier family 22 member 2)
- SORD (sorbitol dehydrogenase)
- SRD5A2 (steroid 5 alpha-reductase 2)
